Organism: Homo sapiens
Source: GenCC gene-disease validity submissions

Genes (1):
- TMEM126B (transmembrane protein 126B): moderate (autosomal recessive, Ambry Genetics); strong (autosomal recessive, Labcorp Genetics (formerly Invitae)) PMID:27374773 PMID:27374774; strong (autosomal recessive, PanelApp Australia) PMID:27374773 PMID:27374774; definitive (autosomal recessive, G2P) PMID:27374773 PMID:27374774

Disease: mitochondrial complex I deficiency, nuclear type 29
Identifier: MONDO:0032633
